mitochondria-associated endoplasmic reticulum membrane contact site
Danio rerio, Gene Ontology annotations

A zone of apposition between endoplasmic-reticulum and mitochondrial membranes, structured by bridging complexes. These contact sites are thought to facilitate inter-organelle calcium and phospholipid exchange.

Identifier: GO:0044233
Synonyms: endoplasmic reticulum-mitochondrion membrane contact site; ER-mitochondrion membrane contact site; mitochondria-associated ER membrane; mitochondria-associated membrane; mitochondria-endoplasmic reticulum (ER) contact
Parent terms: is a organelle membrane contact site
Aspect: cellular component
Evidence codes: IBA biological aspect of ancestor; IEA electronic annotation; ISS sequence or structural similarity

Genes annotated directly (6):
- pdzd8 (PDZ domain containing 8): located in, IEA
- mboat7 (membrane bound O-acyltransferase domain containing 7): is active in, IBA
- tmx2a (thioredoxin-related transmembrane protein 2a): is active in, ISS; IBA
- tmx2b (thioredoxin-related transmembrane protein 2b): is active in, ISS; IBA
- psen2 (presenilin 2): located in, ISS
- tmem41b (transmembrane protein 41B): located in, ISS
